Organism: Homo sapiens
Source: Enrichr library Rare Diseases AutoRIF Gene Lists
Set type: genes associated with a disease
Resource: https://amp.pharm.mssm.edu/geneshot/

Genes (13):
EMX1, SOX2, MKI67, NAV1, CLCN2, CLC, BCL11B, LHX2, NES, NEUROD6, TBR1, LOX, SLC12A6

Set: Andermann syndrome
